Organism: Homo sapiens
Source: miEAA, NPInter mature

microRNAs (2):
hsa-miR-96-5p, hsa-miR-196b-3p

microRNA set: STX8
